# pharyngeal region vascular element

Organism: Mus musculus
Source: Alliance of Genome Resources curated wild-type expression
Aspect: anatomical structure

Genes expressed here (1):
- Sgk1 (serum/glucocorticoid regulated kinase 1): (TS14, RNA in situ) PMID:14613977

Identifier: EMAPA:16552
Parent terms: is a alimentary system vascular element; part of pharyngeal region
